ceramide biosynthetic process
Mus musculus, miEAA, miRPathDB GO Biological process mature

microRNAs (6):
- mmu-miR-125b-2-3p
- mmu-miR-148a-3p
- mmu-miR-148b-3p
- mmu-miR-152-3p
- mmu-miR-1960
- mmu-miR-201-5p
